viable (part 15 of 28)
Candida albicans SC5314, Candida Genome Database phenotype annotations

The ability to grow under standard growth conditions. For S. cerevisiae, this means that visible colonies are formed from single cells on complete glucose medium (YPD) plates at 30 deg C under normal atmospheric conditions.

Identifier: APO:0000113
Parent terms: is a essentiality
Child terms with annotated genes: viable (caspofungin) (8); viable (L-lysine) (1); viable (fluconazole) (1); viable (adenine) (1)
Aspect: observable

Genes whose perturbation gives this phenotype, continued:
- RVB1: null, heterozygous diploid, large-scale survey PMID:17604452
- CMD1: null, heterozygous diploid, large-scale survey PMID:17604452
- CAALFM_C503740WA: repressible, homozygous diploid, large-scale survey, under repressive conditions PMID:34764269; null, haploid, large-scale survey, synthetic complete medium (SDC), 30 deg PMID:30377286
- CAALFM_C110170WA: null, haploid, large-scale survey, synthetic complete medium (SDC), 30 deg PMID:30377286
- CAALFM_CR08980CA: null, haploid, large-scale survey, synthetic complete medium (SDC), 30 deg PMID:30377286; repressible, homozygous diploid, large-scale survey, under repressive conditions PMID:34764269
- NOP4 (mRNA-binding ribosome biosynthesis protein): null, heterozygous diploid, large-scale survey PMID:17604452
- CAALFM_C208580WA: null, homozygous diploid, classical genetics, no apparent phenotype PMID:15870471; null, haploid, large-scale survey, synthetic complete medium (SDC), 30 deg PMID:30377286
- MUQ1: null, heterozygous diploid, large-scale survey PMID:17604452; null, haploid, large-scale survey, synthetic complete medium (SDC), 30 deg PMID:30377286
- CHO2: null, heterozygous diploid, large-scale survey PMID:17604452
- CAALFM_C105630CA (uncharacterized protein): null, haploid, large-scale survey, synthetic complete medium (SDC), 30 deg PMID:30377286; null, heterozygous diploid, large-scale survey PMID:17604452
- TRP1: null, haploid, large-scale survey, synthetic complete medium (SDC), 30 deg PMID:30377286; null, homozygous diploid, classical genetics PMID:7958943; null, heterozygous diploid, classical genetics PMID:7958943; 2 more
- CAALFM_C407020CA: null, haploid, large-scale survey, synthetic complete medium (SDC), 30 deg PMID:30377286
- PHR1: null, heterozygous diploid, classical genetics PMID:10974097; null, homozygous diploid, classical genetics PMID:7823929; null, homozygous diploid, classical genetics PMID:10559174; 4 more
- CAALFM_C301020WA: null, haploid, large-scale survey, synthetic complete medium (SDC), 30 deg PMID:30377286
- CAALFM_C400190WA (uncharacterized protein): null, haploid, large-scale survey, synthetic complete medium (SDC), 30 deg PMID:30377286; null, homozygous diploid, systematic mutation set PMID:20543849
- PTC7: null, homozygous diploid, classical genetics PMID:17496972; null, haploid, large-scale survey, synthetic complete medium (SDC), 30 deg PMID:30377286; null, homozygous diploid, systematic mutation set PMID:20543849; 2 more
- SIP5: null, haploid, large-scale survey, synthetic complete medium (SDC), 30 deg PMID:30377286; null, homozygous diploid, systematic mutation set PMID:15964282; null, heterozygous diploid, large-scale survey PMID:17604452
- CAALFM_C113250WA (uncharacterized protein): null, haploid, large-scale survey, synthetic complete medium (SDC), 30 deg PMID:30377286
- MEC3: null, homozygous diploid, systematic mutation set PMID:20543849; null, haploid, large-scale survey, synthetic complete medium (SDC), 30 deg PMID:30377286; repressible, homozygous diploid, large-scale survey, under repressive conditions PMID:34764269
- PHO114: null, haploid, large-scale survey, synthetic complete medium (SDC), 30 deg PMID:30377286; null, heterozygous diploid, large-scale survey PMID:17604452
- HSL1: null, heterozygous diploid, large-scale survey PMID:17604452; null, homozygous diploid, classical genetics, YPD medium at 30 deg C, wild-type growth rate PMID:15659158; null, haploid, large-scale survey, synthetic complete medium (SDC), 30 deg PMID:30377286; 2 more
- CAALFM_C500230CA (endonuclease): null, heterozygous diploid, large-scale survey PMID:17604452; null, haploid, large-scale survey, synthetic complete medium (SDC), 30 deg PMID:30377286
- FOL1: null, heterozygous diploid, large-scale survey PMID:17604452
- CAALFM_C111150WA: null, haploid, large-scale survey, synthetic complete medium (SDC), 30 deg PMID:30377286
- ALD6: null, haploid, large-scale survey, synthetic complete medium (SDC), 30 deg PMID:30377286; null, heterozygous diploid, large-scale survey PMID:17604452
- SAP9: null, homozygous diploid, systematic mutation set PMID:20543849; null, heterozygous diploid, large-scale survey PMID:17604452; null, heterozygous diploid, classical genetics PMID:16269404; 4 more
- CAALFM_C206520CA: null, homozygous diploid, classical genetics PMID:23572557
- WOR3: null, homozygous diploid, classical genetics PMID:23610392; null, haploid, large-scale survey, synthetic complete medium (SDC), 30 deg PMID:30377286; repressible, homozygous diploid, large-scale survey, under repressive conditions PMID:34764269
- SHE9 (She9p): null, haploid, large-scale survey, synthetic complete medium (SDC), 30 deg PMID:30377286; null, heterozygous diploid, large-scale survey PMID:17604452
- CAALFM_C302760CA: null, haploid, large-scale survey, synthetic complete medium (SDC), 30 deg PMID:30377286; null, heterozygous diploid, large-scale survey PMID:17604452; null, homozygous diploid, systematic mutation set PMID:20543849; 1 more
- CAALFM_C111970CA: null, haploid, large-scale survey, synthetic complete medium (SDC), 30 deg PMID:30377286
- DFG5: null, homozygous diploid, classical genetics PMID:12912894; null, haploid, large-scale survey, synthetic complete medium (SDC), 30 deg PMID:30377286; null, homozygous diploid, systematic mutation set PMID:20543849; 2 more
- CAALFM_C402040WA: null, haploid, large-scale survey, synthetic complete medium (SDC), 30 deg PMID:30377286
- SSK1: null, heterozygous diploid, classical genetics PMID:10639412; repressible, heterozygous diploid, large-scale survey, one allele is deleted and the other is placed under repressible Tet promoter PMID:14507372; null, homozygous diploid, classical genetics PMID:15664927; 4 more
- CAALFM_C104600CA: null, haploid, large-scale survey, synthetic complete medium (SDC), 30 deg PMID:30377286; null, homozygous diploid, classical genetics PMID:31239372
- CAALFM_C303330CA: null, heterozygous diploid, large-scale survey PMID:17604452
- CAALFM_C307380WA: null, haploid, large-scale survey, synthetic complete medium (SDC), 30 deg PMID:30377286
- CAALFM_C307850WA (uncharacterized protein): repressible, homozygous diploid, large-scale survey, under repressive conditions PMID:34764269; null, haploid, large-scale survey, synthetic complete medium (SDC), 30 deg PMID:30377286
- CAALFM_C200360CA: null, haploid, large-scale survey, synthetic complete medium (SDC), 30 deg PMID:30377286; null, heterozygous diploid, large-scale survey PMID:17604452
- ERV29 (Erv29p): null, heterozygous diploid, large-scale survey PMID:17604452; null, haploid, large-scale survey, synthetic complete medium (SDC), 30 deg PMID:30377286
- CAALFM_C104120CA: null, heterozygous diploid, large-scale survey PMID:17604452; null, haploid, large-scale survey, synthetic complete medium (SDC), 30 deg PMID:30377286
- SAP5 (Sap5p): null, haploid, large-scale survey, synthetic complete medium (SDC), 30 deg PMID:30377286; null, homozygous diploid, systematic mutation set PMID:20543849
- ZCF3: null, haploid, large-scale survey, synthetic complete medium (SDC), 30 deg PMID:30377286; repressible, homozygous diploid, large-scale survey, under repressive conditions PMID:34764269; null, homozygous diploid, classical genetics PMID:22073120
- CAALFM_C106660WA: null, homozygous diploid, systematic mutation set PMID:20543849; null, haploid, large-scale survey, synthetic complete medium (SDC), 30 deg PMID:30377286
- TFS1: null, haploid, large-scale survey, synthetic complete medium (SDC), 30 deg PMID:30377286
- CAALFM_C110140CA (uncharacterized protein): null, heterozygous diploid, large-scale survey PMID:17604452; null, haploid, large-scale survey, synthetic complete medium (SDC), 30 deg PMID:30377286; repressible, homozygous diploid, large-scale survey, under repressive conditions PMID:34764269
- CAALFM_C202000WA: repressible, homozygous diploid, large-scale survey, under repressive conditions PMID:34764269; null, heterozygous diploid, large-scale survey PMID:17604452
- CAALFM_C203340WA: null, haploid, large-scale survey, synthetic complete medium (SDC), 30 deg PMID:30377286
- MIT1: null, heterozygous diploid, large-scale survey PMID:17604452; null, haploid, large-scale survey, synthetic complete medium (SDC), 30 deg PMID:30377286; null, homozygous diploid, classical genetics, wild-type growth rate PMID:15347680
- CAALFM_C206090WA: null, haploid, large-scale survey, synthetic complete medium (SDC), 30 deg PMID:30377286
- APN2: null, heterozygous diploid, large-scale survey PMID:17604452; null, haploid, large-scale survey, synthetic complete medium (SDC), 30 deg PMID:30377286
- CAALFM_C207360WA: repressible, homozygous diploid, large-scale survey, under repressive conditions PMID:34764269; null, haploid, large-scale survey, synthetic complete medium (SDC), 30 deg PMID:30377286; null, heterozygous diploid, large-scale survey PMID:17604452
- SWD1: null, haploid, large-scale survey, synthetic complete medium (SDC), 30 deg PMID:30377286
- PRN2: null, homozygous diploid, systematic mutation set PMID:20543849; null, heterozygous diploid, large-scale survey PMID:17604452; null, haploid, large-scale survey, synthetic complete medium (SDC), 30 deg PMID:30377286
- CAALFM_C400580WA: null, homozygous diploid, systematic mutation set PMID:20543849; null, haploid, large-scale survey, synthetic complete medium (SDC), 30 deg PMID:30377286
- CAALFM_C302350WA: null, heterozygous diploid, large-scale survey PMID:17604452
- CDC5: overexpression, heterozygous diploid, classical genetics, no apparent phenotype PMID:12802083
- CAALFM_CR03860CA: null, haploid, large-scale survey, synthetic complete medium (SDC), 30 deg PMID:30377286
- CAALFM_C505240CA: null, haploid, large-scale survey, synthetic complete medium (SDC), 30 deg PMID:30377286
- C5_02400W_A: null, haploid, large-scale survey, synthetic complete medium (SDC), 30 deg PMID:30377286; null, homozygous diploid, systematic mutation set PMID:20543849; null, heterozygous diploid, large-scale survey PMID:17604452
- CAALFM_CR09070CA: null, homozygous diploid, classical genetics PMID:20023067; null, heterozygous diploid, classical genetics PMID:20023067; null, homozygous diploid, systematic mutation set PMID:20543849; 1 more
- CAALFM_C108840WA (uncharacterized protein): null, haploid, large-scale survey, synthetic complete medium (SDC), 30 deg PMID:30377286; null, homozygous diploid, classical genetics PMID:20402797
- REC8: null, homozygous diploid, classical genetics PMID:31558727; null, haploid, large-scale survey, synthetic complete medium (SDC), 30 deg PMID:30377286
- CAALFM_C112900WA: null, heterozygous diploid, large-scale survey PMID:17604452
- SPT20: null, homozygous diploid, classical genetics PMID:24732310; null, haploid, large-scale survey, synthetic complete medium (SDC), 30 deg PMID:30377286
- CAALFM_C501730WA: null, homozygous diploid, systematic mutation set PMID:14663094; null, haploid, large-scale survey, synthetic complete medium (SDC), 30 deg PMID:30377286
- CAALFM_C406040WA: null, haploid, large-scale survey, synthetic complete medium (SDC), 30 deg PMID:30377286
- SDS24: null, haploid, large-scale survey, synthetic complete medium (SDC), 30 deg PMID:30377286
- CAALFM_CR01130WA: null, haploid, large-scale survey, synthetic complete medium (SDC), 30 deg PMID:30377286; null, heterozygous diploid, large-scale survey PMID:17604452
- C3_01440C_A: null, haploid, large-scale survey, synthetic complete medium (SDC), 30 deg PMID:30377286
- CAALFM_C604450WA: null, haploid, large-scale survey, synthetic complete medium (SDC), 30 deg PMID:30377286
- ZCF27: null, haploid, large-scale survey, synthetic complete medium (SDC), 30 deg PMID:30377286; null, homozygous diploid, systematic mutation set PMID:20543849; repressible, homozygous diploid, large-scale survey, under repressive conditions PMID:34764269; 1 more
- PRE10: null, heterozygous diploid, large-scale survey PMID:17604452
- CAALFM_CR10060WA: null, heterozygous diploid, large-scale survey PMID:17604452
- CAALFM_C302720WA: null, haploid, large-scale survey, synthetic complete medium (SDC), 30 deg PMID:30377286; repressible, homozygous diploid, large-scale survey, under repressive conditions PMID:34764269
- HOS3: null, haploid, large-scale survey, synthetic complete medium (SDC), 30 deg PMID:30377286; null, heterozygous diploid, large-scale survey PMID:17604452; null, homozygous diploid, classical genetics PMID:19555456
- RME1: null, haploid, large-scale survey, synthetic complete medium (SDC), 30 deg PMID:30377286; repressible, homozygous diploid, large-scale survey, under repressive conditions PMID:34764269; null, homozygous diploid, classical genetics PMID:39078139
- HAT2: null, homozygous diploid, classical genetics PMID:23075292; null, haploid, large-scale survey, synthetic complete medium (SDC), 30 deg PMID:30377286
- CAALFM_C301660WA: null, haploid, large-scale survey, synthetic complete medium (SDC), 30 deg PMID:30377286
- CAALFM_C700240WA: null, haploid, large-scale survey, synthetic complete medium (SDC), 30 deg PMID:30377286; null, heterozygous diploid, large-scale survey PMID:17604452; null, homozygous diploid, systematic mutation set PMID:20543849
- CTR9: null, haploid, large-scale survey, synthetic complete medium (SDC), 30 deg PMID:30377286; null, homozygous diploid, classical genetics PMID:39316797; null, heterozygous diploid, large-scale survey PMID:17604452
- CAALFM_C305400CA: null, haploid, large-scale survey, synthetic complete medium (SDC), 30 deg PMID:30377286
- YCP4: null, haploid, large-scale survey, synthetic complete medium (SDC), 30 deg PMID:30377286; null, homozygous diploid, systematic mutation set PMID:20543849
- CAALFM_C405330CA: null, heterozygous diploid, large-scale survey PMID:17604452
- TOM70: null, heterozygous diploid, large-scale survey PMID:17604452
- FAL1: repressible, heterozygous diploid, large-scale survey, one allele is deleted and the other is placed under repressible Tet promoter; null, heterozygous diploid, large-scale survey PMID:17604452
- PCD1: null, haploid, large-scale survey, synthetic complete medium (SDC), 30 deg PMID:30377286
- CAALFM_C406150CA: null, haploid, large-scale survey, synthetic complete medium (SDC), 30 deg PMID:30377286; null, heterozygous diploid, large-scale survey PMID:17604452
- GLG2: null, haploid, large-scale survey, synthetic complete medium (SDC), 30 deg PMID:30377286; null, heterozygous diploid, large-scale survey PMID:17604452
- C4_02820W_A: null, heterozygous diploid, large-scale survey PMID:17604452; null, haploid, large-scale survey, synthetic complete medium (SDC), 30 deg PMID:30377286
- CAALFM_C301670WA: null, haploid, large-scale survey, synthetic complete medium (SDC), 30 deg PMID:30377286
- CAALFM_C100310WA (uncharacterized protein): null, haploid, large-scale survey, synthetic complete medium (SDC), 30 deg PMID:30377286
- CAALFM_C114330WA: null, heterozygous diploid, large-scale survey PMID:17604452; null, haploid, large-scale survey, synthetic complete medium (SDC), 30 deg PMID:30377286
- VPS23: null, homozygous diploid, classical genetics PMID:15371534; null, haploid, large-scale survey, synthetic complete medium (SDC), 30 deg PMID:30377286
- SWC4: null, heterozygous diploid, large-scale survey PMID:17604452
- CDC27: repressible, homozygous diploid, large-scale survey, under repressive conditions PMID:34764269; null, heterozygous diploid, large-scale survey PMID:17604452
- SAR1: null, heterozygous diploid, large-scale survey PMID:17604452
- ARG8 (acetylornithine transaminase): null, haploid, large-scale survey, synthetic complete medium (SDC), 30 deg PMID:30377286; null, heterozygous diploid, large-scale survey PMID:17604452
- NUC1: repressible, homozygous diploid, large-scale survey, under repressive conditions PMID:34764269; null, haploid, large-scale survey, synthetic complete medium (SDC), 30 deg PMID:30377286; null, heterozygous diploid, large-scale survey PMID:17604452
- CAALFM_C401310WA: null, haploid, large-scale survey, synthetic complete medium (SDC), 30 deg PMID:30377286
- GRX1: null, haploid, large-scale survey, synthetic complete medium (SDC), 30 deg PMID:30377286
- SKO1: null, homozygous diploid, classical genetics PMID:18434592; null, homozygous diploid, classical genetics, no obvious phenotype PMID:11532939; null, haploid, large-scale survey, synthetic complete medium (SDC), 30 deg PMID:30377286; 1 more
- CAALFM_C406280CA: null, haploid, large-scale survey, synthetic complete medium (SDC), 30 deg PMID:30377286; null, heterozygous diploid, large-scale survey PMID:17604452
- FGR38: null, heterozygous diploid, classical genetics, heterozygous transposon insertion PMID:12773383; null, haploid, large-scale survey, synthetic complete medium (SDC), 30 deg PMID:30377286
- CAALFM_C604470CA: null, haploid, large-scale survey, synthetic complete medium (SDC), 30 deg PMID:30377286
- MNN14: null, homozygous diploid, classical genetics PMID:23886038; null, haploid, large-scale survey, synthetic complete medium (SDC), 30 deg PMID:30377286; null, homozygous diploid, systematic mutation set PMID:20543849
- CAALFM_C204670WA: null, haploid, large-scale survey, synthetic complete medium (SDC), 30 deg PMID:30377286
- CAALFM_CR01350CA: null, heterozygous diploid, large-scale survey PMID:17604452
- DBP7: null, heterozygous diploid, large-scale survey PMID:17604452; null, haploid, large-scale survey, synthetic complete medium (SDC), 30 deg PMID:30377286
- CAALFM_C500610CA: null, haploid, large-scale survey, synthetic complete medium (SDC), 30 deg PMID:30377286
- CDC13: repressible, homozygous diploid, large-scale survey, under repressive conditions PMID:34764269
- GDT1: null, haploid, large-scale survey, synthetic complete medium (SDC), 30 deg PMID:30377286; null, homozygous diploid, systematic mutation set PMID:20543849; null, heterozygous diploid, large-scale survey PMID:17604452
- MIA40: null, heterozygous diploid, large-scale survey PMID:17604452
- RAD6: null, haploid, large-scale survey, synthetic complete medium (SDC), 30 deg PMID:30377286; repressible, homozygous diploid, large-scale survey, under repressive conditions PMID:34764269
- PPE1: null, haploid, large-scale survey, synthetic complete medium (SDC), 30 deg PMID:30377286; null, heterozygous diploid, large-scale survey PMID:17604452
- CAALFM_C505200CA: null, haploid, large-scale survey, synthetic complete medium (SDC), 30 deg PMID:30377286
- DUR3: null, heterozygous diploid, large-scale survey PMID:17604452; null, homozygous diploid, classical genetics PMID:20884691; null, haploid, large-scale survey, synthetic complete medium (SDC), 30 deg PMID:30377286
- DFI1: null, haploid, large-scale survey, synthetic complete medium (SDC), 30 deg PMID:30377286; null, homozygous diploid, classical genetics PMID:20384695
- CR_05370W_A: null, homozygous diploid, classical genetics PMID:17609387
- STF2: null, haploid, large-scale survey, synthetic complete medium (SDC), 30 deg PMID:30377286
- MFALPHA: repressible, homozygous diploid, large-scale survey, under repressive conditions PMID:34764269; null, homozygous diploid, classical genetics PMID:14585977; null, homozygous diploid, classical genetics PMID:14665468; 1 more
- TBF1: null, heterozygous diploid, large-scale survey PMID:17604452
- CAALFM_C106390WA: null, haploid, large-scale survey, synthetic complete medium (SDC), 30 deg PMID:30377286
- SUA72: null, haploid, large-scale survey, synthetic complete medium (SDC), 30 deg PMID:30377286
- AIP5: null, haploid, large-scale survey, synthetic complete medium (SDC), 30 deg PMID:30377286
- COQ5: null, heterozygous diploid, large-scale survey PMID:17604452
- LEU1: null, heterozygous diploid, large-scale survey PMID:17604452; null, haploid, large-scale survey, synthetic complete medium (SDC), 30 deg PMID:30377286
- CAALFM_C203020CA: null, haploid, large-scale survey, synthetic complete medium (SDC), 30 deg PMID:30377286
- KIS2: repressible, homozygous diploid, large-scale survey, under repressive conditions PMID:34764269; null, haploid, large-scale survey, synthetic complete medium (SDC), 30 deg PMID:30377286
- CAALFM_C104460CA: null, heterozygous diploid, large-scale survey PMID:17604452; null, homozygous diploid, systematic mutation set PMID:20543849; null, haploid, large-scale survey, synthetic complete medium (SDC), 30 deg PMID:30377286
- CAALFM_C203130WA: null, haploid, large-scale survey, synthetic complete medium (SDC), 30 deg PMID:30377286
- CAALFM_C600730WA: null, haploid, large-scale survey, synthetic complete medium (SDC), 30 deg PMID:30377286
- DCP2: null, heterozygous diploid, large-scale survey PMID:17604452; null, homozygous diploid, classical genetics PMID:38132782; null, haploid, large-scale survey, synthetic complete medium (SDC), 30 deg PMID:30377286
- ARG83: null, haploid, large-scale survey, synthetic complete medium (SDC), 30 deg PMID:30377286; repressible, homozygous diploid, large-scale survey, under repressive conditions PMID:34764269
- RPT4 (proteasome regulatory particle base subunit): null, heterozygous diploid, large-scale survey PMID:17604452
- LET1: null, heterozygous diploid, classical genetics PMID:6757662
- ARC1: null, haploid, large-scale survey, synthetic complete medium (SDC), 30 deg PMID:30377286; null, heterozygous diploid, large-scale survey PMID:17604452
- UBC13: null, heterozygous diploid, large-scale survey PMID:17604452; null, haploid, large-scale survey, synthetic complete medium (SDC), 30 deg PMID:30377286; repressible, homozygous diploid, large-scale survey, under repressive conditions PMID:34764269
- CAALFM_C207540WA (uncharacterized protein): null, homozygous diploid, classical genetics PMID:31239372; null, haploid, large-scale survey, synthetic complete medium (SDC), 30 deg PMID:30377286
- ESS1 (peptidylprolyl isomerase): null, heterozygous diploid, large-scale survey PMID:17604452; repressible, heterozygous diploid, large-scale survey, one allele is deleted and the other is placed under repressible Tet promoter PMID:14507372; null, heterozygous diploid, classical genetics PMID:11805043
- CAALFM_C400860CA: null, haploid, large-scale survey, synthetic complete medium (SDC), 30 deg PMID:30377286
- CAALFM_C105920WA: null, haploid, large-scale survey, synthetic complete medium (SDC), 30 deg PMID:30377286; null, homozygous diploid, classical genetics PMID:23516516
- CAALFM_C304810CA: null, haploid, large-scale survey, synthetic complete medium (SDC), 30 deg PMID:30377286
- SEC20: null, heterozygous diploid, large-scale survey PMID:17604452
- CAALFM_C403160CA: repressible, homozygous diploid, large-scale survey, under repressive conditions PMID:34764269; null, haploid, large-scale survey, synthetic complete medium (SDC), 30 deg PMID:30377286; null, homozygous diploid, systematic mutation set PMID:15964282
- HSP30: null, haploid, large-scale survey, synthetic complete medium (SDC), 30 deg PMID:30377286; null, heterozygous diploid, large-scale survey PMID:17604452
- USO1: null, heterozygous diploid, large-scale survey PMID:17604452; null, haploid, large-scale survey, synthetic complete medium (SDC), 30 deg PMID:30377286
- KAR4: null, haploid, large-scale survey, synthetic complete medium (SDC), 30 deg PMID:30377286; null, homozygous diploid, systematic mutation set PMID:20543849; null, heterozygous diploid, large-scale survey PMID:17604452
- CAALFM_C307450CA: null, heterozygous diploid, large-scale survey PMID:17604452; null, haploid, large-scale survey, synthetic complete medium (SDC), 30 deg PMID:30377286
- DNF2: null, homozygous diploid, classical genetics PMID:36214556; repressible, homozygous diploid, large-scale survey, under repressive conditions PMID:34764269; null, haploid, large-scale survey, synthetic complete medium (SDC), 30 deg PMID:30377286
- CAALFM_C202630WA: null, homozygous diploid, systematic mutation set PMID:15964282; null, heterozygous diploid, large-scale survey PMID:17604452
- JJJ1: null, homozygous diploid, systematic mutation set PMID:15964282; repressible, homozygous diploid, large-scale survey, under repressive conditions PMID:34764269
- LIG1: null, heterozygous diploid, large-scale survey PMID:17604452
- ORC1: null, heterozygous diploid, large-scale survey PMID:17604452; null, heterozygous diploid, classical genetics PMID:18179283
- RNH35: null, heterozygous diploid, large-scale survey PMID:17604452; null, haploid, large-scale survey, synthetic complete medium (SDC), 30 deg PMID:30377286
- TSC11: null, homozygous diploid, systematic mutation set PMID:20543849; null, heterozygous diploid, large-scale survey PMID:17604452
- PRP11: null, heterozygous diploid, large-scale survey PMID:17604452
- PSF1: null, heterozygous diploid, large-scale survey PMID:17604452
- BUD32: null, homozygous diploid, classical genetics, viable but extremely slow growing PMID:42013161; null, heterozygous diploid, large-scale survey PMID:17604452; null, homozygous diploid, classical genetics PMID:38949302
- CAALFM_C209500WA: null, haploid, large-scale survey, synthetic complete medium (SDC), 30 deg PMID:30377286
- RPG1A: null, heterozygous diploid, large-scale survey PMID:17604452
- CAALFM_C406420WA: null, haploid, large-scale survey, synthetic complete medium (SDC), 30 deg PMID:30377286
- CAALFM_C600660CA: null, homozygous diploid, systematic mutation set PMID:20543849; null, haploid, large-scale survey, synthetic complete medium (SDC), 30 deg PMID:30377286
- YAE1: null, heterozygous diploid, large-scale survey PMID:17604452; repressible, heterozygous diploid, large-scale survey, one allele is deleted and the other is placed under repressible Tet promoter PMID:14507372
- CAALFM_C110880WA: null, heterozygous diploid, large-scale survey PMID:17604452
- C1_13530W_A: null, heterozygous diploid, large-scale survey PMID:17604452; null, homozygous diploid, systematic mutation set PMID:20543849
- CLN3: null, heterozygous diploid, large-scale survey PMID:17604452
- SHM2: null, haploid, large-scale survey, synthetic complete medium (SDC), 30 deg PMID:30377286
- CAALFM_C113240WA (uncharacterized protein): null, haploid, large-scale survey, synthetic complete medium (SDC), 30 deg PMID:30377286
- CAALFM_C302020WA: null, heterozygous diploid, large-scale survey PMID:17604452
- CAALFM_C110890CA: null, haploid, large-scale survey, synthetic complete medium (SDC), 30 deg PMID:30377286
- EPT1: null, haploid, large-scale survey, synthetic complete medium (SDC), 30 deg PMID:30377286; null, heterozygous diploid, large-scale survey PMID:17604452
- RNR21: null, heterozygous diploid, large-scale survey PMID:17604452
- CAALFM_CR00430CA: null, haploid, large-scale survey, synthetic complete medium (SDC), 30 deg PMID:30377286
- CAALFM_C504960WA: null, haploid, large-scale survey, synthetic complete medium (SDC), 30 deg PMID:30377286
- REH1: null, haploid, large-scale survey, synthetic complete medium (SDC), 30 deg PMID:30377286; null, heterozygous diploid, large-scale survey PMID:17604452
- DRG1: null, homozygous diploid, classical genetics PMID:17159222; null, heterozygous diploid, large-scale survey PMID:17604452; null, haploid, large-scale survey, synthetic complete medium (SDC), 30 deg PMID:30377286; 1 more
- PHM5: null, homozygous diploid, systematic mutation set PMID:14663094; null, haploid, large-scale survey, synthetic complete medium (SDC), 30 deg PMID:30377286
- KIP3: null, haploid, large-scale survey, synthetic complete medium (SDC), 30 deg PMID:30377286; null, heterozygous diploid, large-scale survey PMID:17604452; null, homozygous diploid, systematic mutation set PMID:20543849
- MLP1: null, heterozygous diploid, large-scale survey PMID:17604452
- CAALFM_C301120WA: null, heterozygous diploid, large-scale survey PMID:17604452; null, haploid, large-scale survey, synthetic complete medium (SDC), 30 deg PMID:30377286
- CAALFM_C701050WA: null, haploid, large-scale survey, synthetic complete medium (SDC), 30 deg PMID:30377286; null, heterozygous diploid, large-scale survey PMID:17604452
- CAALFM_C402460WA (uncharacterized protein): null, heterozygous diploid, large-scale survey PMID:17604452
- CAALFM_C100520WA: null, haploid, large-scale survey, synthetic complete medium (SDC), 30 deg PMID:30377286
- DOT1: null, homozygous diploid, classical genetics PMID:19555456; null, heterozygous diploid, large-scale survey PMID:17604452; null, haploid, large-scale survey, synthetic complete medium (SDC), 30 deg PMID:30377286
- CAALFM_C700580CA: null, haploid, large-scale survey, synthetic complete medium (SDC), 30 deg PMID:30377286; null, heterozygous diploid, large-scale survey PMID:17604452
- LSM4: repressible, heterozygous diploid, large-scale survey PMID:38980041
- UBR1: null, haploid, large-scale survey, synthetic complete medium (SDC), 30 deg PMID:30377286; null, homozygous diploid, systematic mutation set PMID:20543849; null, heterozygous diploid, large-scale survey PMID:17604452
- HSK3: repressible, homozygous diploid, large-scale survey, under repressive conditions PMID:34764269
- CAALFM_C111300CA: null, heterozygous diploid, large-scale survey PMID:17604452
- CAALFM_C108930CA: null, haploid, large-scale survey, synthetic complete medium (SDC), 30 deg PMID:30377286
- CAALFM_C111390WA: null, haploid, large-scale survey, synthetic complete medium (SDC), 30 deg PMID:30377286
- CAALFM_C105320CA: null, haploid, large-scale survey, synthetic complete medium (SDC), 30 deg PMID:30377286; null, homozygous diploid, systematic mutation set PMID:20543849
- OSH3: null, homozygous diploid, systematic mutation set PMID:20543849; repressible, homozygous diploid, large-scale survey, under repressive conditions PMID:34764269; null, haploid, large-scale survey, synthetic complete medium (SDC), 30 deg PMID:30377286; 2 more
- SEC61: null, heterozygous diploid, large-scale survey PMID:17604452
- DAG7: null, heterozygous diploid, large-scale survey PMID:17604452; null, homozygous diploid, systematic mutation set PMID:20543849; null, haploid, large-scale survey, synthetic complete medium (SDC), 30 deg PMID:30377286
- CAALFM_C404330CA: null, haploid, large-scale survey, synthetic complete medium (SDC), 30 deg PMID:30377286
- CAALFM_C700340CA: null, heterozygous diploid, large-scale survey PMID:17604452; null, homozygous diploid, systematic mutation set PMID:20543849; null, haploid, large-scale survey, synthetic complete medium (SDC), 30 deg PMID:30377286; 1 more
- CAALFM_CR08040WA: null, haploid, large-scale survey, synthetic complete medium (SDC), 30 deg PMID:30377286
- SSR1: null, homozygous diploid, classical genetics PMID:18765290; null, homozygous diploid, classical genetics PMID:16024227; repressible, homozygous diploid, large-scale survey, under repressive conditions PMID:34764269; 3 more
